Phenotype: absent vestibuloocular reflex
Species: Mus musculus
Database: Mouse Genome Informatics, Mammalian Phenotype annotations of single-gene genotypes
Description: absence of nystagmus or deviation of the eyes in response to stimulation of the vestibular system
Identifier: MP:0004845
Parent terms: is a abnormal vestibuloocular reflex

Genes whose perturbation gives this phenotype (3):
- Kcne1 (potassium voltage-gated channel, Isk-related subfamily, member 1): Kcne1<tm1Sfh>/Kcne1<tm1Sfh> PMID:15243133
- cosa: cosa/cosa PMID:11769544
- Nox3 (NADPH oxidase 3): Nox3<het>/Nox3<het> PMID:12711080
